regulation of insulin secretion
Xenopus tropicalis, Gene Ontology annotations

Any process that modulates the frequency, rate or extent of the regulated release of insulin.

Identifier: GO:0050796
Parent terms: is a regulation of protein secretion; is a regulation of peptide hormone secretion
Regulates: regulates insulin secretion
Child terms with annotated genes: positive regulation of insulin secretion (5); negative regulation of insulin secretion (2); regulation of insulin secretion involved in cellular response to glucose stimulus (2)
Aspect: biological process
Evidence codes: IBA biological aspect of ancestor; IEA electronic annotation; ISS sequence or structural similarity

Genes annotated directly (8):
- gck (glucokinase (hexokinase 4)): involved in, IBA
- gip (gastric inhibitory polypeptide): acts upstream of or within, IEA
- LOC100498032 (somatostatin receptor type 2): involved in, IBA
- rfx3 (regulatory factor X3): acts upstream of or within, ISS
- sstr5 (somatostatin receptor 5): involved in, IBA
- syt7 (synaptotagmin 7): acts upstream of or within, IEA
- tfap2b (transcription factor AP-2 beta): acts upstream of or within, ISS
- uqcc2 (ubiquinol-cytochrome c reductase complex assembly factor 2): acts upstream of or within, ISS

Further genes annotated to more specific terms (6):
adcy8 c2cd2l chga foxo1 gcg LOC101733670
